ANA, Skin
Mus musculus, singleCellBase

Subtypes: Inner layer cluster; Suprabasal ORS(ORS SB); Midpart companion layer (mCP); Upper companion layer (uCP); ORS B1; ORS B2; Lower proximal cup population (LPC)
Papers: The Molecular Anatomy of Mouse Skin during Hair Growth and Rest
Tissue: Skin

Markers, PMID 32109378 (2):
Mgst1 Msx2

Markers, PMID 32109378 (4):
- Barx2 (BarH-like homeobox 2)
- Mgst1 (microsomal glutathione S-transferase 1)
- Msx2 (msh homeobox 2)
- Pthlh (parathyroid hormone-like peptide)

Markers, PMID 32109378 (5):
Msx2 Barx2 Krt6a Mgst1 Wfdc18

Markers, PMID 32109378 (6):
- Mgst1 (microsomal glutathione S-transferase 1)
- Cst6 (cystatin E/M)
- Apoe (apolipoprotein E)
- Krt79 (keratin 79)
- Barx2 (BarH-like homeobox 2)
- Msx2 (msh homeobox 2)

Markers, PMID 32109378 (7):
- Edn2 (endothelin 2)
- Gnmt (glycine N-methyltransferase)
- Il11ra1 (interleukin 11 receptor subunit alpha 1)
- Lgr5 (leucine rich repeat containing G protein coupled receptor 5)
- Mgst1 (microsomal glutathione S-transferase 1)
- Msx2 (msh homeobox 2)
- Sfrp1 (secreted frizzled-related protein 1)

Markers, PMID 32109378 (4):
- Mgst1 (microsomal glutathione S-transferase 1)
- Lgr5 (leucine rich repeat containing G protein coupled receptor 5)
- Msx2 (msh homeobox 2)
- Il11ra1 (interleukin 11 receptor subunit alpha 1)

Markers, PMID 32109378 (6):
Lgr5, Porcn, Mgst1, Il11ra1, Msx2, Fgf5
